Organism: Mus musculus
Source: NCI-Nature Pathway Interaction Database, Enrichment Map gene sets
Note: members projected from human orthologs

Genes (41):
Actn1, Akt1, Arhgef6, Arhgef7, Aurka, Ccnd1, Cdc37, Ckap5, Creb1, Ctnnb1, Diaph1, Elmo2, Git2, Gsk3b, Hsp90aa1, Ilk, Ilkap, Iqgap1, Jun, Lims2, Myl12a, Nck2, Parp1, Parva, Parvb,
Parvg, Ppp1r12a, Ppp1r14a, Ppp1r14b, Ppp1r14c, Pxn, Rac1, Rhog, Rictor, Ruvbl1, Ruvbl2, Snai1, Tacc3, Tns1, Zeb1, Zyx

Pathway: Integrin-linked kinase signaling
